SYK (spleen associated tyrosine kinase)
Homo sapiens, KEA3, Cheng.KSIN library

Content: kinase-substrate interactions compiled by Cheng and colleagues

Substrates (65):
SRXN1 AK2 CBL MDM2 MTA1 TRIP10 PRKCA FCGR2A MAPT HNRNPK ARID3A STAT5A PRKAR1A LCP2 MAPK12 BLNK ETS1 RHBG MLX CARHSP1 PIP5K1B PLCG1 OTUD7B MED28 SNCA
ITGB3 MAP4K1 WWP1 TRIM28 FCGR2C TDP2 PTK2B SHC1 FHL2 LAT2 PPP1R8 CSDE1 BTK KHDRBS2 CTTN SLC4A1 TYROBP HCLS1 GCSAM RUVBL2 PSMC3 ASAP2 PLCG2 ARAP1 PSMA6
HLCS BCL3 RBBP5 CSNK1G2 FGR ZYX DUSP3 IKZF1 RXRA ETF1 ASCC1 EIF4H NAP1L1 SLC4A1AP RPS6KA2
